# positive regulation of transcription by RNA polymerase III

Organism: Xenopus tropicalis
Source: Gene Ontology annotations
Aspect: biological process
Evidence codes: IBA biological aspect of ancestor

Any process that activates or increases the frequency, rate or extent of transcription mediated by RNA polymerase III.

Genes annotated directly (1):
- ice2 (interactor of little elongation complex ELL subunit 2): involved in, IBA

Identifier: GO:0045945
Synonyms: positive regulation of transcription from Pol III promoter; positive regulation of transcription from RNA polymerase III promoter; up regulation of transcription from RNA polymerase III promoter; up-regulation of transcription from RNA polymerase III promoter; upregulation of transcription from RNA polymerase III promoter
Parent terms: is a regulation of transcription by RNA polymerase III; is a positive regulation of DNA-templated transcription
Regulates: positively regulates transcription by RNA polymerase III
